Gene list: TG(20:1(11Z)/22:5(7Z,10Z,13Z,16Z,19Z)/22:5(7Z,10Z,13Z,16Z,19Z))
Species: Homo sapiens
Database: Harmonizome dataset HMDB Metabolites of Enzymes
Link: http://www.hmdb.ca/metabolites/HMDB50829
Set type: metabolite
Association: protein-metabolite associations by manual literature curation
Measurement: association by literature curation

Genes (34):
- APOA1 (apolipoprotein A1)
- APOA4 (apolipoprotein A4)
- APOA5 (apolipoprotein A5)
- APOB (apolipoprotein B)
- APOC3 (apolipoprotein C3)
- APOE (apolipoprotein E)
- CD36 (CD36 molecule (CD36 blood group))
- CEL (carboxyl ester lipase)
- CES1 (carboxylesterase 1)
- CETP (cholesteryl ester transfer protein)
- CPT1A (carnitine palmitoyltransferase 1A)
- CPT1B (carnitine palmitoyltransferase 1B)
- CPT2 (carnitine palmitoyltransferase 2)
- DGAT1 (diacylglycerol O-acyltransferase 1)
- DGAT2 (diacylglycerol O-acyltransferase 2)
- LIPA (lipase A, lysosomal acid type)
- LIPC (lipase C, hepatic type)
- LIPE (lipase E, hormone sensitive type)
- LIPF (lipase F, gastric type)
- LIPG (lipase G, endothelial type)
- LPL (lipoprotein lipase)
- MGLL (monoglyceride lipase)
- MOGAT1 (monoacylglycerol O-acyltransferase 1)
- MOGAT2 (monoacylglycerol O-acyltransferase 2)
- MOGAT3 (monoacylglycerol O-acyltransferase 3)
- MTTP (microsomal triglyceride transfer protein)
- P4HB (prolyl 4-hydroxylase subunit beta)
- PLB1 (phospholipase B1)
- PNLIP (pancreatic lipase)
- PNLIPRP1 (pancreatic lipase related protein 1)
- PNLIPRP2 (pancreatic lipase related protein 2 (gene/pseudogene))
- PNPLA3 (patatin like domain 3, 1-acylglycerol-3-phosphate O-acyltransferase)
- PNPLA4 (patatin like domain 4, phospholipase and triacylglycerol lipase)
- SLC27A1 (solute carrier family 27 member 1)
